Organism: Homo sapiens
Source: Harmonizome dataset DisGeNET Gene-Disease Associations
Set type: disease
Association: gene-disease associations curated from genetic association studies
Measurement: genetic association by data aggregation from genome-wide association and other genetic association studies

Genes (48):
MTFMT, PPRC1, PNPT1, NOS2, ELAC2, TRMU, SORD, MMUT, SOD2, MTO1, SULT1E1, GH1, TRMT10C, MAP3K8, NOL3, CDKN1A, TRMT5, NUBPL, FBXL4, HSPA14, TTC19, DARS2, GFER, ROS1, SCO1,
SDS, DGUOK, POLG, GDF15, HSPD1, MGME1, ATP5F1A, AARS2, FXN, MFN2, FGF21, SPG7, FARS2, FLAD1, SDHB, ECHS1, RARS2, TACO1, SARDH, MPV17, PLCE1, FOXRED1, MRPL3

Set: Mitochondrial Respiratory Chain Deficiencies
Link: https://www.disgenet.org/browser/0/1/0/C0949857
